microRNA set: uroporphyrinogen III biosynthetic process (GO:0006780)
Species: Mus musculus
Database: miEAA, GO Annotations indirect mature

microRNAs (1):
mmu-miR-122-5p
